insulin receptor substrate binding (GO:0043560)
Rattus norvegicus, miEAA, GO Annotations indirect mature

microRNAs (3):
- rno-miR-320-3p
- rno-miR-378a-3p
- rno-miR-19b-3p
